Organism: Homo sapiens
Source: ChEA3 tissue library, innate immunity
Content: genes co-expressed with the factor in samples of this tissue

Co-expressed genes (300):
RP11-393I2.2, GOT2P3, RP1-228H13.2, OR8G1, ZNF77, INTS4, RPL30P13, OR52V1P, OR4D1, LRRC34P2, PRPH2, UGT2B10, AC005189.6, SLC2A7, RP11-320J16.1, CTA-292E10.7, SEPTIN7P4, GHRHR, CIR1P3, RP11-460N20.3, DUX4L47, IGLV1-62, OR2T34, DUX4L32, RBPJP5,
RP11-162A12.3, RBPJP7, RP11-402G3.6, KRT43P, TJP3, TSHR, NIFKP1, KRTAP3-1, HMGB3P1, RP1-102G20.4, LSP1P1, ETF1P1, RP11-807C20.2, SLC5A4, SPDYE19P, RP11-529F4.1, ZNF93, AC069154.4, IL1RAPL2, AC007283.4, BANF1P2, RPL21P103, C17orf100, NUPR2, RPL23AP51,
GRK1, ATP6V1E2, RBM46, MRPS31P4, RPL5P15, RP3-418A9.3, RP13-210D15.8, CNN2P9, ITPKA, RPSAP37, RPL23AP52, HNRNPCP8, KCNH7, RP11-368M16.3, AC138645.2, UGT2B11, ZNF143, HNRNPMP1, PTMAP3, RPL23AP71, RP11-263K19.8, OTOG, OR4A49P, CATSPERQ, HCRTR2,
FAR2P4, MCM9, RP11-94D20.1, C1QTNF7, TRAF3IP3, GOLGA6C, RP11-460N20.4, RP11-104G3.7, AC074141.1, RPS2P1, AL355480.3, RP11-378J18.10, RCC2P4, CLPS, EEF1GP4, ERVFRD-1, AC006026.1, GAPDHP39, NAT9, HFM1, RPS19P3, RP11-335G20.7, RP11-366M4.15, UBE2FP1, AC133644.3,
NUDT13, CACNA2D3, GJD4, RP1-168P16.3, RP11-240B13.2, YWHAQP6, VN1R81P, ALOXE3, RP11-203I2.2, AC016734.2, GCNT7, DYDC2, POLRMTP1, BRDT, AC118758.1, Z98941.1, SLC44A4, AC010412.1, AC022405.1, AC023491.2, SFTA3, RP11-472I20.5, PLEKHA3P1, RNF32, AL355480.4,
RP11-949J7.8, BTBD10P1, SPICE1, RP11-76H14.2, HSPA8P15, ZNF577, KRT18P59, ZNF34, ZFP41, CTD-2022H16.3, AC007881.4, FERP1, DBR1, HNRNPA1P50, ELF5, SLC25A6P2, HYAL4, RMP64, PIGH, EFTUD2, SCGB2B2, RP11-475E11.2, AC010886.2, CCDC144CP, GATB,
MRI1, SYNPR, RP11-191A15.1, RP11-288K12.1, RPL29P33, RP13-638C3.6, SHOC1, MYNN, SCART1, FAM156A, AC066615.1, MUSTN1, AKR1B10, FBXO43, SHCBP1L, GS1-124K5.12, SH2D1A, AL590235.1, CLDN19, ZNF155, CCDC157, ZNF649, HACD1, TMC3, HSD17B8,
AC079325.6, THEMIS, USP9YP3, CD8A, MRPS9, GS1-124K5.10, RPL5P6, SMG1P2, TACO1, ZSCAN20, AC144530.1, BLTP3B, B3GALNT2, NDE1P2, ASGR2, RP11-597G23.1, BMS1P8, RP11-104G3.2, CTB-1048E9.7, MTFR1L, NARS2, LDHBP1, POGLUT2, RP11-256K7.1, MYL10,
SUV39H2, RP11-480I12.9, APOF, RP5-1021I20.4, LLFOS-48D6.2, CNFN, GLMN, CTD-3006G17.2, XDH, DHX35, POM121L7P, KLRG1, KB-226F1.4, CTA-963H5.5, TRGV2, HACD4, FAM32BP, SLC5A1, RP11-289K10.1, KBTBD4, OR6K1P, TRAV4, BLM, MUTYH, RPS26P8,
LCK, STYK1, VPS45, ZNF700, TYW2, RP11-124L9.1, XCL2, AC007238.1, COQ5, TCAM1P, PHC1P1, EEF1AKMT1, AC073415.2, RARRES2P1, GNPDA2, XXBAC-BPG181B23.6, AC004453.8, RPL29P7, AC022210.2, MYCBP, RP11-270M14.1, RP11-544M22.13, ARFIP2, TRBV2, KLKP1,
SPINK4, FASLG, MTND5P14, ITM2A, RPL7AP10, TMEM260, SLC25A14P1, GAPDHP25, RP11-730A19.5, SPDYE8, RP11-227D13.2, ZNF346, OVCH2, AOAH, CPNE3, RPL7AP31, AC087650.1, TRAJ34, ANTXRLP1, AC131097.4, RP11-467J12.4, BMPR1AP1, CTD-2285G11.1, FDPSP5, PIAS1,
RP11-613C6.4, FXNP2, EIF4A1P12, CTD-2576D5.3, RPS3AP3, ARL4AP1, TRAJ1, SUB1P1, TRAJ6, TRAJ35, JAML, RP11-204M4.1, TRAJ7, RP11-445O16.2, KRTAP10-7, RP11-390F4.2, RP11-182J1.11, TRAJ8, RP11-293G6__B.8, RP1-281H8.3, KRTAP10-4, FANCF, AC016908.1, TRAJ9, TRAJ18

Transcription factor: THAP9 (THAP domain containing 9)
